Organism: Rattus norvegicus
Source: miEAA, GO Annotations indirect mature

microRNAs (1):
rno-miR-1-3p

microRNA set: vascular associated smooth muscle contraction (GO:0014829)
